# ATALUREN

Organism: Homo sapiens
Source: Harmonizome dataset DGIdb Drug Targets 2026
Set type: drug
Association: protein-drug associations by data aggregation and curation
Measurement: association by data aggregation

Genes (80):
- DMD (dystrophin)
- RPL10A (ribosomal protein L10a)
- RPL17 (ribosomal protein L17)
- RPL15 (ribosomal protein L15)
- RPL14 (ribosomal protein L14)
- RPS18 (ribosomal protein S18)
- RPS14 (ribosomal protein S14)
- RPS15 (ribosomal protein S15)
- RPS16 (ribosomal protein S16)
- RPS17 (ribosomal protein S17)
- RPS10 (ribosomal protein S10)
- RPS11 (ribosomal protein S11)
- RPS12 (ribosomal protein S12)
- RPS13 (ribosomal protein S13)
- RPL36A (ribosomal protein L36a)
- RPL41 (ribosomal protein L41)
- RPS15A (ribosomal protein S15a)
- RPL11 (ribosomal protein L11)
- RPL18 (ribosomal protein L18)
- RPL19 (ribosomal protein L19)
- RPL22 (ribosomal protein L22)
- RPL23 (ribosomal protein L23)
- RPL21 (ribosomal protein L21)
- RPL26 (ribosomal protein L26)
- RPL27 (ribosomal protein L27)
- RPL24 (ribosomal protein L24)
- RPL28 (ribosomal protein L28)
- RPL29 (ribosomal protein L29)
- RPS8 (ribosomal protein S8)
- RPS9 (ribosomal protein S9)
- RPS3 (ribosomal protein S3)
- RPS5 (ribosomal protein S5)
- RPS7 (ribosomal protein S7)
- RPS4X (ribosomal protein S4 X-linked)
- RPS27A (ribosomal protein S27a)
- FAU (FAU ubiquitin like and ribosomal protein S30 fusion)
- RPLP0 (ribosomal protein lateral stalk subunit P0)
- RPL12 (ribosomal protein L12)
- RPL4 (ribosomal protein L4)
- RPL6 (ribosomal protein L6)
- RPL9 (ribosomal protein L9)
- RPL8 (ribosomal protein L8)
- RPS29 (ribosomal protein S29)
- RPS28 (ribosomal protein S28)
- RPS21 (ribosomal protein S21)
- RPS20 (ribosomal protein S20)
- RPS23 (ribosomal protein S23)
- RPS25 (ribosomal protein S25)
- RPS24 (ribosomal protein S24)
- RPS26 (ribosomal protein S26)
- RPL37A (ribosomal protein L37a)
- RPS4Y1 (ribosomal protein S4 Y-linked 1)
- RPL7A (ribosomal protein L7a)
- RPL18A (ribosomal protein L18a)
- RPL5 (ribosomal protein L5)
- RPL3 (ribosomal protein L3)
- RPLP1 (ribosomal protein lateral stalk subunit P1)
- RPL36 (ribosomal protein L36)
- RPL34 (ribosomal protein L34)
- RPL35 (ribosomal protein L35)
- RPL32 (ribosomal protein L32)
- RPL30 (ribosomal protein L30)
- RPL23A (ribosomal protein L23a)
- RPL27A (ribosomal protein L27a)
- RPL13A (ribosomal protein L13a)
- RPL39 (ribosomal protein L39)
- RPL38 (ribosomal protein L38)
- RPS3A (ribosomal protein S3A)
- RPL7 (ribosomal protein L7)
- RPL31 (ribosomal protein L31)
- RPL35A (ribosomal protein L35a)
- RPL37 (ribosomal protein L37)
- RPS2 (ribosomal protein S2)
- RPS6 (ribosomal protein S6)
- RPL10 (ribosomal protein L10)
- RPS27 (ribosomal protein S27)
- RPL13 (ribosomal protein L13)
- RPS19 (ribosomal protein S19)
- RPSA (ribosomal protein SA)
- AR (androgen receptor)

Link: https://dgidb.org/results?searchType=drug&searchTerms=ATALUREN
